Organism: Homo sapiens
Source: Enrichr library Jensen COMPARTMENTS
Set type: proteins located in a subcellular compartment
Resource: http://compartments.jensenlab.org/

Genes (163):
ACBD3, ADAM8, ADGRG1, ADI1, AHNAK, ANOS1, ANXA2, ARPP21, ATN1, BAIAP2L1, BCO1, CACNB3, CACNB4, CALM1, CALM2, CALM3, CASP1, CASP4, CASZ1, CCNDBP1, CD248, CD3E, CD4, CD79A, CD86,
CD8A, CDC42, CDSN, CELF2, CHRDL1, CLPP, CLPX, CNTN3, COPB1, COPE, CTPS1, CTTNBP2, CXCL8, DDX3Y, DDX53, DEFB4B, DMBX1, DNAJB11, DYNLRB1, EEF1A2, EHF, EMP3, EPHA2, ERICD, ESCO2,
GCAT, GLA, GSDMD, HDAC11, HECA, HEMK1, HIF3A, HOXA1, HPSE, HPX, HRC, HSA-MIR-483-3P, HTRA1, IL10, IL17A, IL18, IL1B, IQGAP1, ITGAX, IZUMO2, LAMP1, LECT2, LIN9, MANBA, MAP4K5,
MAPK8, MARCHF8, MCHR1, MEFV, MRPL58, MUC13, MVB12A, MXI1, MYD88, MZF1, NAIP, NAT9, NCK1, NHERF2, NIPBL, NLRC4, NLRP3, NLRP6, NOD1, NOD2, OPHN1, PARP1, PGAP3, PHB2, PHF20,
PKN1, PNPT1, PPP1R8, PRELID1, PRF1, RABAC1, RDH11, REL, RELA, RHCE, RHOA, RIPK1, RPGR, RPS3, RTN4R, SACK1H, SAE1, SCARA3, SCN10A, SCN9A, SCT, SDSL, SEC24A, SEC24B, SERPINB6,
SETBP1, SH3KBP1, SHC2, SKP1, SLC11A1, SLC12A2, SLC17A5, SLC19A2, SLC19A3, SLC51A, SMOX, SPI1, SPIC, SPTLC1, SSR1, STX2, SUGCT, SYCN, TBXT, TLE5, TLR5, TMED10, TNF, TPBG, TSPO,
TUSC2, UBE2L3, VASH1, VIPR1, WAS, WASL, WDTC1, YBX2, YJU2B, ZBTB25, ZNF346, ZRANB3, ZSCAN1

Set: Type III protein secretion system complex
